# saccharopine dehydrogenase (NADP+, L-lysine-forming) activity

Organism: Bos taurus
Source: Gene Ontology annotations
Aspect: molecular function
Evidence codes: IEA electronic annotation; ISS sequence or structural similarity

Catalysis of the reaction: L-saccharopine + H2O + NADP+ = 2-oxoglutarate + L-lysine + H+ + NADPH.

Genes annotated directly (1):
- AASS (aminoadipate-semialdehyde synthase): enables, IEA; ISS

Identifier: GO:0047130
Parent terms: is a saccharopine dehydrogenase activity
